# primary ciliary dyskinesia 44

Organism: Homo sapiens
Source: Alliance of Genome Resources disease annotations
Evidence codes: IAGP association of genotype and phenotype

A primary ciliary dyskinesia characterized by recurrent sinopulmonary infections, defective mucociliary clearance, short respiratory epithelial cell motile cilia with decreased motility, and absence of situs inversus that has material basis in homozygous or compound heterozygous mutation in the NEK10 gene on chromosome 3p24.1.

Associated genes (1):
- NEK10 (NIMA related kinase 10): implicated, IAGP

Identifier: DOID:0111851
Synonyms: CILD44; primary ciliary dyskinesia 44 without situs inversus
Parent terms: is a autosomal recessive disease; is a primary ciliary dyskinesia
